Transcription factor: MEOX1 (mesenchyme homeobox 1)
Species: Homo sapiens
Database: ChEA3 tissue library, skin
Content: genes co-expressed with the factor in samples of this tissue

Co-expressed genes (300):
CYTH1, NCR3, CD247, SLA, SH2D1A, TRAV8-3, TRBV19, LEF1, RP11-379I19.2, TRGC1, TRAV8-4, GARIN3, PDCD1, CD52, CLECL1, MTCO2P33, BTLA, TRAJ6, RNF19A, P2RY8, MYO7A, KIR2DS2, FYB1, TRAJ7, TRGJ1,
TRGJ2, TIMD4, GPR183, SASH3, TRAV8-2, CD3D, EVL, KIR3DL2, SORL1, CTB-133G6.1, PTPRC, TRBJ1-2, TRAT1, TRAJ5, TEX13D, RP11-142I2.1, GPRIN3, IL16, CD3E, CD84, PRKCH, ZNF831, GIMAP4, MTND1P30, TRAJ4,
ANKRD44, SCML4, SPINK14, GIMAP7, RASAL3, P2RY10, SPTBN5, TRAC, LDLRAD4, TENM1, CCR7, TMC8, TRBC2, MLLT6, TBC1D10C, RASGRP2, AC019185.2, GPR174, TRAF3IP3, FGD3, CD48, IL6R, CD28, ITPR1, CD4,
PTPRCAP, IKZF2, SKAP1, IL2RG, TRAJ1, NRROS, RP1-153P14.3, TRBJ1-3, ITK, AC013264.1, PLCL2, TRAJ2, ITGB2, WBP1LP1, TRAJ3, ANK1, IGSF9B, PTH2R, ARHGAP30, ARHGDIB, TESPA1, TRGJP, TNFSF8, CD2, AKNA,
CD69, TRGJP2, AKAP13, PIK3CG, PEBP1P3, TRGV2, SESN1, CD93, ZAP70, UTRN, CD53, ICOS, BIN2, DOCK8, LTB, TRGC2, CCR8, CYFIP2, NCKAP1L, ARHGEF6, PLVAP, RASSF5, TRBJ1-4, BIRC3, NFATC2,
CTD-2275D10.2, PARVG, ITGAL, CORO1A, CSF1R, COL4A4, SMOC2, CLEC2D, CD40LG, RNASET2, RAB37, TRBJ1-5, TRAJ8, NLRC5, CD200R1, WSCD2, AC018717.2, MLC1, GIMAP6, GIMAP5, TRGV10, RASSF2, UBASH3A, DOCK2, MYO1G,
ARHGAP25, ACKR1, ARHGAP4, PLCB2, LCP2, HLA-E, TRAJ9, TNFRSF1B, LSP1, RP11-241M13.2, TRBJ1-6, ABCD2, MYO1F, HERC1, CD74, RP11-223J15.2, PLCL1, CTSG, MPEG1, C1QTNF1, RCSD1, HCLS1, WIPF1, CMKLR1, PTPN6,
SYNE3, STAT5A, PTPN7, SLAMF1, GVINP1, ATP2A3, SEMA4D, HIGD1AP6, TNFRSF25, GPR52, CLSTN3, PGGHG, CCL19, ITGAM, LCP1, PECAM1, CD5, CILP, TRGV4, ARHGAP45, LAPTM5, TAGAP, PNRC1, ADCY7, FAM78A,
PLIN4, PARM1, TNFRSF4, RESF1, TRAJ10, PTGDS, CTLA4, OXNAD1, TRGV1, MYO18B, UNC13D, COL14A1, IKBKB, PSTPIP1, FOLR2, CYBB, UCP2, PTGER4, KAT6A, SLCO2B1, SIT1, TMC6, CTHRC1P1, ADAMTS15, RBL2,
F13A1, FMNL1, FGR, STAT5B, ANTXRLP1, HSPA12B, TIGIT, TFEC, BCL2, PPP1R16B, ATP5MC2P3, BTK, RALGDS, AQP1, FMNL3, CELF2, TRBV18, CARMIL2, IL2RB, C3, PLIN1, FNBP1, LAT, MYCBP2, SPOCK2,
FLT3, SESN3, IL10RA, RASGRP1, CMA1, GPR155, NTRK2, SUN2, PCDH12, LNPEP, GUCY1A1, NCF4, STAB1, GIMAP8, WNK1, CCDC88C, TBC1D2B, SNX20, SFMBT2, PIK3IP1, HLA-DPB1, MYO15B, TLR1, GRAP2, KRT8P34,
CHRDL1, LCN6, SLC9A9, DENND2D, CFD, HCK, RGS5, ENTPD1, DENND1C, SCARA5, PLEK, NEURL1B, CBX7, IQSEC1, ATM, CYTH4, LGALS9, SIRPG, CYLD, ECM2, IL17REL, ADAMDEC1, PCDHGB1, CCR6, HPGDS
